Organism: Homo sapiens
Source: Enrichr library Elsevier Pathway Collection
Set type: genes taking part in a curated pathway
Resource: http://www.transgene.ru/disease-pathways/

Genes (54):
ATF2, BCL10, BCL6, BLNK, BTK, CARD11, CDC42, CXCL8, EGR1, ELK1, FCER1A, FCER1G, GRB2, IGHE, IL13, IL33, IL33R, IL4, IL5, IRAK1, IRAK4, ITPR1, JUN, LAT, LAT2,
LYN, MALT1, MAP2K1, MAP2K2, MAP2K3, MAP2K4, MAP2K6, MAP2K7, MAP3K1, MAP3K5, MAP3K7, MAPK1, MAPK14, MAPK3, MAPK8, MAPK9, MS4A2, MYD88, NFATC1, NFATC2, NFKBIA, PLCG2, PRKCB, RAF1, SOS1,
SYK, TNF, TRAF6, VAV1

Gene list: Mast-Cells Activation in Atopic Dermatitis
